Organism: Mus musculus (genes given as human orthologs)
Source: Harmonizome dataset MPO Gene-Phenotype Associations
Set type: phenotype
Association: gene-phenotype associations from phenotyping studies of knockout mice
Measurement: association by various assays depending on phenotype

Genes (12):
FAH OPRM1 PPT2 SERPINF1 PKD1 SIRT1 PPARG GCGR GRB10 GCG EPGN LEP

Gene set: enlarged pancreas
increase of the size of the pancreas compared to controls (Mammalian Phenotype Ontology, MP_0003450)
Link: http://www.informatics.jax.org/searches/Phat.cgi?id=MP:0003450
